Organism: Rattus norvegicus
Source: Gene Ontology annotations
Aspect: cellular component
Evidence codes: IEA electronic annotation; ISO sequence orthology

Genes annotated directly (2):
- S100a8 (S100 calcium binding protein A8): part of, IEA; ISO
- S100a9 (S100 calcium binding protein A9): part of, ISO

GO term: calprotectin complex
A protein complex composed of S100A8 and S100A9 and capable of limiting Mn(2+) and Zn(2+) availability at sites of infection. Also binds Ca(2+). Expressed and released by neutrophils and epithelial cells, it exhibits broad-spectrum antimicrobial activity attributed to its metal-binding properties. Endogenous ligand of toll-like receptor 4 (TLR4) and of the receptor for advanced glycation end products (RAGE) initiating signal transduction through NF-kappa-B pathways.
Identifier: GO:1990660
Parent terms: is a protein-containing complex
